AKT1 (AKT serine/threonine kinase 1)
Homo sapiens, TransmiR v3, literature

Activated microRNAs (3):
- hsa-let-7e: PMID 19699171
- hsa-mir-181c: PMID 19699171
- hsa-mir-22: feedback loop; PMID 20523723

Repressed microRNAs (2):
- hsa-mir-155: PMID 19699171
- hsa-mir-125b: PMID 19699171
